deadenylation-dependent decapping of nuclear-transcribed mRNA
Candidozyma auris, Gene Ontology annotations

Cleavage of the 5'-cap of a nuclear mRNA triggered by shortening of the poly(A) tail to below a minimum functional length.

Identifier: GO:0000290
Synonyms: deadenylation-dependent decapping of nuclear mRNA; deadenylylation-dependent decapping
Parent terms: is a nuclear-transcribed mRNA catabolic process; is a mRNA methylguanosine-cap decapping; part of nuclear-transcribed mRNA catabolic process, deadenylation-dependent decay
Aspect: biological process
Evidence codes: IEA electronic annotation

Genes annotated directly (1):
- CJI97_000720: acts upstream of or within, IEA
